Organism: Homo sapiens
Source: Harmonizome dataset Pathway Commons Protein-Protein Interactions
Set type: interacting protein
Association: protein-protein associations from low-throughput or high-throughput protein-protein interaction data
Measurement: association by data aggregation

Genes (50):
AKT1, AKT2, AKT3, CISH, CSF2, CSF2RA, DAPP1, EPOR, FES, FYN, HCK, HRAS, IKBKB, IL3, IL3RA, IL5, IL5RA, ITGB1, JAK1, JAK2, KDR, KIT, KRAS, LCK, LYN,
MAD2L1, MAX, MYC, NRAS, PDPK1, PIK3CA, PIK3R1, PLEKHA1, PLEKHA2, PRKACA, PRKACB, PRKACG, PRKCB, PTPN11, PTPN6, RACK1, SHC1, SOCS1, STAT1, STAT3, STAT5A, STAT5B, SYK, UBC, YWHAZ

Gene set: CSF2RB
colony stimulating factor 2 receptor, beta, low-affinity (granulocyte-macrophage). The protein encoded by this gene is the common beta chain of the high affinity receptor for IL-3, IL-5 and CSF. Defects in this gene have been reported to be associated with protein alveolar proteinosis (PAP). [provided by RefSeq, Jul 2008] (NCBI Entrez Gene Database, 1439)
Link: http://www.ncbi.nlm.nih.gov/gene/1439
